# G protein-coupled GABA receptor activity

Organism: Rattus norvegicus
Source: Gene Ontology annotations
Aspect: molecular function
Evidence codes: IBA biological aspect of ancestor; IDA direct assay; IEA electronic annotation; IMP mutant phenotype; ISO sequence orthology

Combining with the amino acid gamma-aminobutyric acid (GABA, 4-aminobutyrate) and transmitting the signal across the membrane by activating an associated G-protein; promotes the exchange of GDP for GTP on the alpha subunit of a heterotrimeric G-protein complex.

Genes annotated directly (3):
- Gabbr2 (gamma-aminobutyric acid type B receptor subunit 2): contributes to, ISO | enables, IDA PMID:11389174; IEA; IBA
- Gabbr1 (gamma-aminobutyric acid type B receptor subunit 1): contributes to, IEA; ISO | enables, IDA PMID:10457184; IMP PMID:12054677; IEA; IBA; 1 more
- Gpr156 (G protein-coupled receptor 156): enables, IEA; IBA

Complexes and other annotated entities (1):
- GABA-B receptor complex: enables, IDA PMID:21063387

Identifier: GO:0004965
Synonyms: G-protein coupled GABA receptor activity
Parent terms: is a G protein-coupled receptor activity; is a GABA receptor activity
